Organism: Gallus gallus
Source: Gene Ontology annotations
Aspect: cellular component
Evidence codes: IEA electronic annotation

Genes annotated directly (2):
- IL15 (interleukin 15): part of, IEA
- IL2RB: part of, IEA

GO term: interleukin-15 receptor complex
A protein complex that binds interleukin-15 (IL-15) and that consists of, at a minimum, an interleukin, an alpha, beta and gamma chain as well as optional additional kinase subunits. The alpha chain is unique to binds IL-15 while it shares the beta chain with the IL-2 receptor and the cytokine receptor common gamma chain with multiple interleukin receptors.
Identifier: GO:1905543
Synonyms: IL-15 receptor complex; IL-15-receptor complex; IL15 receptor complex; IL15-receptor complex; interleukin-15-receptor complex
Parent terms: is a signaling receptor complex
